# cellular response to osmotic stress

Organism: Homo sapiens
Source: Harmonizome dataset GO Biological Process Annotations 2025
Set type: biological process
Association: gene-biological process associations from curated gene annotations
Measurement: association by literature curation

Any process that results in a change in state or activity of a cell (in terms of movement, secretion, enzyme production, gene expression, etc.) as a result of a stimulus indicating an increase or decrease in the concentration of solutes outside the organism or cell. (Gene Ontology, GO_0071470)

Genes (35):
- PRKD2 (protein kinase D2)
- WNK1 (WNK lysine deficient protein kinase 1)
- NFAT5 (nuclear factor of activated T cells 5)
- CAPN3 (calpain 3)
- CAB39 (calcium binding protein 39)
- RPTOR (regulatory associated protein of MTOR complex 1)
- PYCARD (PYD and CARD domain containing)
- DDX3X (DEAD-box helicase 3 X-linked)
- WNK3 (WNK lysine deficient protein kinase 3)
- SLC4A11 (solute carrier family 4 member 11)
- SCN7A (sodium voltage-gated channel alpha subunit 7)
- MLST8 (MTOR associated protein MLST8)
- AQP5 (aquaporin 5)
- ZFAND1 (zinc finger AN1-type containing 1)
- MTOR (mechanistic target of rapamycin kinase)
- MINDY4 (MINDY lysine 48 deubiquitinase 4)
- NINJ1 (ninjurin 1)
- EPX (eosinophil peroxidase)
- ZFP36L1 (ZFP36 like 1 zinc finger CCCH-type)
- SLC12A6 (solute carrier family 12 member 6)
- ARHGEF2 (Rho/Rac guanine nucleotide exchange factor 2)
- STK39 (serine/threonine kinase 39)
- TRPV3 (transient receptor potential cation channel subfamily V member 3)
- YBX3 (Y-box binding protein 3)
- SCN2A (sodium voltage-gated channel alpha subunit 2)
- SERPINB6 (serpin family B member 6)
- LRRC8D (leucine rich repeat containing 8 VRAC subunit D)
- OXSR1 (oxidative stress responsive kinase 1)
- NLRP3 (NLR family pyrin domain containing 3)
- TRPV4 (transient receptor potential cation channel subfamily V member 4)
- NLK (nemo like kinase)
- RCSD1 (RCSD domain containing 1)
- MYLK (myosin light chain kinase)
- LRRC8E (leucine rich repeat containing 8 VRAC subunit E)
- CASP1 (caspase 1)

Link: http://amigo.geneontology.org/amigo/term/GO:0071470
